Organism: Mus musculus
Source: MSigDB 2026.2.Mm, Mammalian Phenotype Ontology

Members (43):
Abcg5, Ahsp, Ank1, Atp4a, Bnip3l, Cdk5rap2, Chordc1, Cpox, E2f4, Ep300, Epor, Exoc6, Fbxo7, Fech, Foxp3, Gimap5, Hba-a1, Hba-x, Hk1, Hmox1, Jak1, Jak2, Klf1, Lig1, Man2a1,
Mir144, Mir451a, Nfe2l2, Npm1, Pdgfrb, Prdx1, Prkab1, Prkag1, Rasa3, Slc11a2, Slc40a1, Spta1, Sptb, Tal1, Trf, Ttc7, Uros, Wdr45

Gene list: MP_ANISOCYTOSIS
considerable variation of the size of red blood cells compared to a normal range
Exact source: MP:0002642
